Relations of Saccharomyces cerevisiae TCP1 in curated interaction databases, through Pathway Commons

TCP1 interacts with CCT2 (IntAct/BioGRID) [PMID 7908441, 21701561]; CCT3 (IntAct/BioGRID) [PMID 16762366, 18511909, 20600117, 21701561, 27775711]; CCT4 (IntAct) [PMID 21701561]; CCT5 (IntAct) [PMID 21701561]; CCT6 (IntAct/BioGRID) [PMID 18511909, 21701561]; CCT7 (IntAct) [PMID 21701561]; CCT8 (IntAct) [PMID 21701561]; CDC20 (IntAct/BioGRID) [PMID 11805837, 12887895]; CDC7 (IntAct) [PMID 16554755]; CDC73 (IntAct) [PMID 19536198]; CPA1 (IntAct) [PMID 19536198]; DAD1 (IntAct) [PMID 19536198]; DSN1 (BioGRID) [PMID 21107429]; EHD3 (IntAct) [PMID 19536198]; ESS1 (IntAct/BioGRID) [PMID 16606443]; INO80 (IntAct) [PMID 19536198]; KNS1 (IntAct/BioGRID) [PMID 20489023]; LSM6 (IntAct) [PMID 19536198]; PLP2 (IntAct) [PMID 21701561]; PNO1 (IntAct) [PMID 16554755]; POP2 (IntAct/BioGRID) [PMID 16554755, 19536198]; PWP1 (IntAct/BioGRID) [PMID 11805837]; RPN1 (IntAct/BioGRID) [PMID 18757749, 19536198]; SGF29 (BioGRID) [PMID 24307402]; SSA1 (IntAct) [PMID 19536198].
TCP1 interacts with TAF12 (IntAct) [PMID 21734642]; TAF5 (IntAct/BioGRID) [PMID 11805837, 21734642]; TPK1 (IntAct/BioGRID) [PMID 11805837].
TCP1 is in a complex with CCT2 (IntAct) [PMID 14681455]; CCT3 (IntAct) [PMID 14681455]; CCT4 (IntAct) [PMID 14681455]; CCT5 (IntAct) [PMID 14681455]; CCT6 (IntAct) [PMID 14681455]; CCT7 (IntAct) [PMID 14681455]; CCT8 (IntAct) [PMID 14681455].